Organism: Caenorhabditis elegans
Source: WormBase phenotype annotations

Genes whose perturbation gives this phenotype (151):
- act-1: (RNAi) WBPaper00034662
- act-2: (RNAi) WBPaper00034662
- act-3: (RNAi) WBPaper00034662
- aman-1: (RNAi) WBPaper00034662
- asps-1: (RNAi) WBPaper00034662
- atg-16.2: (RNAi) WBPaper00034662
- bltp-3B: (RNAi) WBPaper00034662
- bre-1: (RNAi) WBPaper00034662
- C05D9.3: (RNAi) WBPaper00034662
- C10E2.2: (RNAi) WBPaper00034662
- C27H6.9: (RNAi) WBPaper00034662
- C29F5.8: (RNAi) WBPaper00034662
- C33D9.13: (RNAi) WBPaper00034662
- C43E11.9: (RNAi) WBPaper00034662
- C50F2.4 (DUF281 domain-containing protein): (RNAi) WBPaper00034662
- C53B4.3: (RNAi) WBPaper00034662
- cdc-6: (RNAi) WBPaper00034662
- chp-1: (RNAi) WBPaper00034662
- clc-3 (CLaudin-like in Caenorhabditis): (RNAi) WBPaper00034662
- cpna-1: (allele) WBPaper00041875
- crml-1: (RNAi) WBPaper00034662
- cuc-1: (RNAi) WBPaper00034662
- cutc-1: (RNAi) WBPaper00034662
- cysl-1: (RNAi) WBPaper00034662
- D1007.4: (RNAi) WBPaper00034662
- D2030.3: (RNAi) WBPaper00034662
- dgk-2: (RNAi) WBPaper00034662
- dim-1: (RNAi) WBPaper00034662
- ebax-1: (RNAi) WBPaper00034662
- eftu-2: (RNAi) WBPaper00034662
- ehbp-1: (RNAi) WBPaper00034662
- elt-6: (RNAi) WBPaper00034662
- emb-9: (allele) WBPaper00001894
- erm-1 (Moesin/ezrin/radixin homolog 1): (RNAi) WBPaper00034662
- F20D12.7: (RNAi) WBPaper00034662
- F20D6.10: (RNAi) WBPaper00034662
- F22B5.10: (RNAi) WBPaper00034662
- F32B5.7: (RNAi) WBPaper00034662
- F32F2.4: (RNAi) WBPaper00034662
- F42C5.9 (PH domain-containing protein): (RNAi) WBPaper00034662
- F46F11.1: (RNAi) WBPaper00034662
- F47F2.1: (RNAi) WBPaper00034662
- F48E3.9: (RNAi) WBPaper00034662
- F52A8.1: (RNAi) WBPaper00034662
- fat-3: (RNAi) WBPaper00034662
- fbxa-114: (RNAi) WBPaper00034662
- fbxl-1: (RNAi) WBPaper00034662
- glb-10: (RNAi) WBPaper00034662
- glb-18 (Globin domain-containing protein): (RNAi) WBPaper00034662
- gst-12: (RNAi) WBPaper00034662
- gst-40: (RNAi) WBPaper00034662
- haf-2: (RNAi) WBPaper00034662
- hgo-1: (RNAi) WBPaper00034662
- his-37: (RNAi) WBPaper00034662
- hlh-1: (allele) WBPaper00064214
- hpo-28: (RNAi) WBPaper00034662
- inso-1: (RNAi) WBPaper00034662
- inx-15: (RNAi) WBPaper00034662
- K05F1.13: (RNAi) WBPaper00034662
- K05F1.14: (RNAi) WBPaper00034662
- K11D9.5 (ncRNA): (RNAi) WBPaper00034662
- kin-10: (RNAi) WBPaper00034662
- lect-2: (RNAi) WBPaper00034662
- lgg-3: (RNAi) WBPaper00034662
- lim-9: (RNAi) WBPaper00034662
- lmn-1: (RNAi) WBPaper00034662
- lron-12: (RNAi) WBPaper00034662
- mbd-2: (RNAi) WBPaper00034662
- mdh-2: (RNAi) WBPaper00034662
- mir-356.1: (RNAi) WBPaper00034662
- mir-356.2: (RNAi) WBPaper00034662
- mon-2: (RNAi) WBPaper00034662
- mpst-1: (RNAi) WBPaper00034662
- mtm-3: (RNAi) WBPaper00041695
- mup-4: (RNAi) WBPaper00034662
- myo-3: (allele) WBPaper00001195
- ndus-8: (RNAi) WBPaper00034662
- nhr-40 (Nuclear hormone receptor family member nhr-40): (allele) WBPaper00032009
- nmy-2: (RNAi) WBPaper00034662
- nobh-1: (RNAi) WBPaper00034662
- nsf-1: (RNAi) WBPaper00034662
- nssp-4: (RNAi) WBPaper00034662
- nstp-10: (RNAi) WBPaper00034662
- pat-11: (allele) WBPaper00001894
- pat-2: (allele) WBPaper00001894; (allele) WB:WBVar00248757
- pat-3: (allele) WBPaper00001894
- pat-4: (allele) WBPaper00001894; (RNAi) WBPaper00034662
- pat-6: (allele) WBPaper00001894; (RNAi) WBPaper00034662
- pcbd-1: (RNAi) WBPaper00034662
- pigo-1: (RNAi) WBPaper00034662
- pmk-3: (RNAi) WBPaper00034662
- pqn-59: (RNAi) WBPaper00034662
- prmt-1: (RNAi) WBPaper00034662
- pyk-2: (RNAi) WBPaper00034662
- R02F2.7 (Myb-binding protein 1A-like protein): (RNAi) WBPaper00034662
- R119.3 (DeHydrogenases, Short chain): (RNAi) WBPaper00034662
- rab-8: (RNAi) WBPaper00034662
- rbm-26 (C3H1-type domain-containing protein;RRM domain-containing protein): (RNAi) WBPaper00034662
- rbm-34: (RNAi) WBPaper00034662
- repo-1: (RNAi) WBPaper00034662
- rha-2: (RNAi) WBPaper00034662
- rho-1: (RNAi) WBPaper00032195
- ric-7: (RNAi) WBPaper00034662
- rmd-2: (RNAi) WBPaper00034662
- sca-1: (RNAi) WBPaper00034662
- scc-2 (Nipped-B-like protein scc-2): (RNAi) WBPaper00034662
- sdz-4 (F-box domain-containing protein): (RNAi) WBPaper00034662
- sec-24.2: (RNAi) WBPaper00034662
- slc-5A12: (RNAi) WBPaper00034662
- sma-1 (Spectrin beta chain): (RNAi) WBPaper00034662
- smn-1: (RNAi) WBPaper00034662
- sod-1: (RNAi) WBPaper00034662
- sur-2: (RNAi) WBPaper00034662
- swsn-7: (RNAi) WBPaper00034662
- T09A5.5: (RNAi) WBPaper00034662
- T10B11.6: (RNAi) WBPaper00034662
- T10B11.8: (RNAi) WBPaper00034662
- T14A8.2: (RNAi) WBPaper00034662
- T25G3.3 (60S ribosomal export protein NMD3): (RNAi) WBPaper00034662
- T27E9.2: (RNAi) WBPaper00034662
- tbce-1: (RNAi) WBPaper00034662
- tnt-3: (RNAi) WBPaper00034662
- tomm-7: (RNAi) WBPaper00034662
- tpi-1: (RNAi) WBPaper00034662
- tre-1: (RNAi) WBPaper00034662
- trpp-11: (RNAi) WBPaper00034662
- ttll-12: (RNAi) WBPaper00034662
- ttr-35: (RNAi) WBPaper00034662
- ttr-36: (RNAi) WBPaper00034662
- ufbp-1: (RNAi) WBPaper00034662
- uig-1: (RNAi) WBPaper00034662
- unc-112 (Protein unc-112): (allele) WBPaper00001894; (RNAi) WBPaper00034662
- unc-15: (RNAi) WBPaper00034662
- unc-23 (BAG domain-containing protein): (RNAi) WBPaper00034662
- unc-45: (allele) WBPaper00040187; (allele) WBPaper00046852; (RNAi) WBPaper00034662
- unc-52: (allele) WBPaper00001894
- unc-89: (allele) WBPaper00032195; (RNAi) WBPaper00034662
- unc-94: (allele) WBPaper00032338
- unc-95: (RNAi) WBPaper00034662
- vab-10 (Calponin-homology (CH) domain-containing protein;GAR domain-containing protein;Microtubule-actin cross-linking factor 1;Nesprin-1;Spectrin beta chain): (RNAi) WBPaper00034662
- vps-11: (RNAi) WBPaper00034662
- vps-32.1: (RNAi) WBPaper00034662
- W04A8.4: (RNAi) WBPaper00034662
- W04C9.4: (RNAi) WBPaper00034662
- Y105C5A.1268: (RNAi) WBPaper00034662
- ZC395.4: (RNAi) WBPaper00034662
- ZC487.1: (RNAi) WBPaper00034662
- ZK1236.12: (RNAi) WBPaper00034662
- ZK593.11: (RNAi) WBPaper00034662
- ztf-17: (RNAi) WBPaper00034662
- ztf-8: (RNAi) WBPaper00034662

Phenotype: body wall muscle myosin organization defective
The characteristic organization of myosin filaments into discrete A-bands within the muscle cells is disrupted. In C. elegans, myosin filaments no longer appear as continuous longitudinally oriented fibers across the muscle quadrants.
Identifier: WBPhenotype:0001569
Parent terms: is a body wall muscle thick filament variant
